Organism: Homo sapiens
Source: Harmonizome dataset GeneRIF Biological Term Annotations
Set type: biological term
Association: gene-biological term associations from literature-supported statements describing functions of genes
Measurement: association by literature curation

Genes (51):
ZMPSTE24 NUP88 MAPK1 LMNB2 TCHH SREBF1 FOS BMP4 UBE2I AREG RCE1 SUN2 FMR1 LMNA PIK3CA PCGF6 BAX PLEC BANF1 FXR1 LBR LMNB1 TERT H3-4 PCBP1
VIM MAPK3 TNFSF11 SUN1 PTEN LDLRAP1 SYNE2 EPB41 CASP6 RNF123 S100A6 MIR9-1 XPO1 LMBRD1 BDKRB2 NDEL1 LAMA1 ZNF239 JUN EMD TP53 TMPO AKT1 POU2F1 SUMO1
IMMTP1

Set: lamin
